Cell type: CD141+ myeloid dendritic cell, Blood
Species: Homo sapiens
Database: CellMarker 2.0
Papers: Expansion and activation of distinct central memory T lymphocyte subsets in complex regional pain syndrome. Journal of neuroinflammation 2019 (PMID 30885223)
Tissue: Blood
Condition: normal

Marker genes (3):
- HLA-DR: experiment (PMID 30885223)
- ITGAX (integrin subunit alpha X): experiment (PMID 30885223)
- THBD (thrombomodulin): reported as CD141; experiment (PMID 30885223)
